# brca1-c complex

Organism: Homo sapiens
Source: Harmonizome dataset COMPARTMENTS Text-mining Protein Localization Evidence Scores
Set type: cellular component
Association: protein-cellular component associations from automated text-mining of biomedical literature
Measurement: association by text-mining

A protein complex that contains the BRCA1-BARD1 heterodimer, CtIP and Mre11/Rad50/NBS1 (M/R/N) complex, and binds to DNA at DNA damage sites. BRCA1-C binding ta damaged DNA is required for DNA damage-induced Chk1 phosphorylation and the G2/M transition checkpoint. (Gene Ontology, GO_0070533)

Genes (72):
BRCA1 BRCA2 MCPH1 POLL REV1 XRCC1 TOPBP1 PAXIP1 MRE11 TENT4A RBBP8 BARD1 EYA3 PES1 H2AX MDC1 SPINK2 ATM SLX4 WDR12 ZBTB17 CRB2 LIG3 ECT2 ACACA
PNKP ATR TOP2B NABP2 PARP1 CDC27 CHEK2 EYA1 APTX BRAP PARP2 RAD50 TP73 SUMO3 XRCC4 PRDM2 ACYP2 SUMO2 ACYP1 RFC3 RFC5 RFC4 PALB2 RFC1 NBPF1
RFC2 PIAS4 BOC DNTT SMC5 RACGAP1 TP53 MDM2 ASPM FHL2 ALYREF REV3L ATRIP BDP1 PCNA DBF4 UBE2D2 LGALS4 CHD4 PRMT1 KARS1 CDK7
